Organism: Arabidopsis thaliana
Source: Gene Ontology annotations
Aspect: cellular component
Evidence codes: HDA high-throughput direct assay; IBA biological aspect of ancestor; IEA electronic annotation; TAS traceable author statement

Genes annotated directly (122):
- AT1G56045 (Ribosomal protein L41 family): part of, HDA PMID:17934214
- AT1G09590 (Translation protein SH3-like family protein): part of, HDA PMID:17934214; IBA
- AT5G22440 (Ribosomal protein L1p/L10e family): part of, HDA PMID:17934214; IBA
- AT2G47570 (60S ribosomal protein L18): part of, HDA PMID:17934214; IBA
- AT1G12960 (Ribosomal protein L18e/L15 superfamily protein): part of, HDA PMID:17934214
- AT2G44860 (Ribosomal protein L24e family protein): part of, HDA PMID:17934214
- AT2G27535 (ribosomal protein L10A family protein): part of, HDA PMID:17934214
- AT3G55750 (Ribosomal protein L35Ae family protein): part of, HDA PMID:17934214; IBA
- AT1G04480 (Ribosomal protein L14p/L23e family protein): part of, HDA PMID:17934214; IBA
- PGY2 (Ribosomal protein L6 family): part of, HDA PMID:17934214; IBA
- RPL23AB (ribosomal protein L23AB): part of, HDA PMID:17934214; IBA
- AT4G36130 (Ribosomal protein L2 family): part of, HDA PMID:17934214; IBA
- AT2G39390 (Ribosomal L29 family protein): part of, HDA PMID:17934214; IEA; IBA
- AT5G46430 (Ribosomal protein L32e): part of, HDA PMID:17934214; IBA
- AT3G06700 (Ribosomal L29e protein family): part of, HDA PMID:17934214; IBA
- EMB2296 (Ribosomal protein L2 family): part of, HDA PMID:17934214; IBA
- AT2G19730 (Ribosomal L28e protein family): part of, HDA PMID:17934214; IBA
- AT3G02190 (Ribosomal protein L39 family protein): part of, HDA PMID:17934214; IBA
- AT3G23390 (Zinc-binding ribosomal protein family protein): part of, HDA PMID:17934214; IBA
- AT3G22230 (Ribosomal L27e protein family): part of, HDA PMID:17934214; IBA
- AT2G43460 (Ribosomal L38e protein family): part of, HDA PMID:17934214; IBA
- AT1G57660 (Translation protein SH3-like family protein): part of, HDA PMID:17934214; IBA
- RPL27AB (Ribosomal protein L18e/L15 superfamily protein): part of, HDA PMID:17934214; IBA
- AT5G67510 (Translation protein SH3-like family protein): part of, HDA PMID:17934214; IBA
- AT5G45775 (Ribosomal L5P family protein): part of, HDA PMID:17934214; TAS PMID:7655508
- AT1G09690 (Translation protein SH3-like family protein): part of, HDA PMID:17934214; IBA
- RPL16B (ribosomal protein L16B): part of, HDA PMID:17934214; TAS PMID:7655508
- AT1G70600 (Ribosomal protein L18e/L15 superfamily protein): part of, HDA PMID:17934214; IBA
- AT1G33120 (Ribosomal protein L6 family): part of, HDA PMID:17934214; IBA
- AT1G77940 (Ribosomal protein L7Ae/L30e/S12e/Gadd45 family protein): part of, HDA PMID:17934214; IBA
- AT1G02830 (Ribosomal L22e protein family): part of, HDA PMID:17934214
- RLK902: part of, HDA PMID:17934214; IBA
- AT2G33370 (Ribosomal protein L14p/L23e family protein): part of, HDA PMID:17934214; IBA
- SAG24 (senescence associated gene 24): part of, HDA PMID:17934214; IBA
- AT5G56710 (Ribosomal protein L31e family protein): part of, HDA PMID:17934214; IBA
- AT3G07110 (Ribosomal protein L13 family protein): part of, HDA PMID:17934214; IBA
- AT3G09630 (Ribosomal protein L4/L1 family): part of, HDA PMID:17934214; IBA
- AT5G48760 (Ribosomal protein L13 family protein): part of, HDA PMID:17934214; IBA
- AT3G14600 (Ribosomal protein L18ae/LX family protein): part of, HDA PMID:17934214; IBA
- RPL24A (ribosomal protein L24): part of, HDA PMID:17934214; IBA
- AT2G47610 (Ribosomal protein L7Ae/L30e/S12e/Gadd45 family protein): part of, HDA PMID:17934214; IBA
- AT3G60245 (Zinc-binding ribosomal protein family protein): part of, HDA PMID:17934214
- AT4G16030 (Ribosomal protein L19e family protein): part of, HDA PMID:17934214; IEA
- emb2386 (Ribosomal protein L19e family protein): part of, HDA PMID:17934214; IEA; IBA
- AT1G15250 (Zinc-binding ribosomal protein family protein): part of, HDA PMID:17934214; IBA
- AT2G40205 (Ribosomal protein L41 family): part of, HDA PMID:17934214
- AT2G25210 (Ribosomal protein L39 family protein): part of, HDA PMID:17934214; IBA
- AT3G53740 (Ribosomal protein L36e family protein): part of, HDA PMID:17934214; IBA
- AT1G36240 (Ribosomal protein L7Ae/L30e/S12e/Gadd45 family protein): part of, HDA PMID:17934214; IBA
- AT5G02610 (Ribosomal L29 family protein): part of, HDA PMID:17934214; IEA; IBA
- AT1G67430 (Ribosomal protein L22p/L17e family protein): part of, HDA PMID:17934214; IBA
- SAC52 (Ribosomal protein L16p/L10e family protein): part of, HDA PMID:17934214; IBA
- AT3G49910 (Translation protein SH3-like family protein): part of, HDA PMID:17934214; IBA
- AT3G55170 (Ribosomal L29 family protein): part of, HDA PMID:17934214; IEA; IBA
- AT2G20450 (Ribosomal protein L14): part of, HDA PMID:17934214; IBA
- RPL23AA (ribosomal protein L23AA): part of, HDA PMID:17934214; IBA
- emb2171 (Ribosomal protein L14p/L23e family protein): part of, HDA PMID:17934214; IBA
- AT5G23900 (Ribosomal protein L13e family protein): part of, HDA PMID:17934214; IBA
- AT1G08360 (Ribosomal protein L1p/L10e family): part of, HDA PMID:17934214; IBA
- AT4G14320 (Zinc-binding ribosomal protein family protein): part of, HDA PMID:17934214; IBA
- AT4G13170 (Ribosomal protein L13 family protein): part of, HDA PMID:17934214; IBA
- BBC1 (breast basic conserved 1): part of, HDA PMID:17934214; IBA
- AT1G29965 (Ribosomal protein L18ae/LX family protein): part of, HDA PMID:17934214; IBA
- AT1G18540 (Ribosomal protein L6 family protein): part of, HDA PMID:17934214; IBA
- AT1G80750 (Ribosomal protein L30/L7 family protein): part of, HDA PMID:17934214; IBA
- AT1G41880 (Ribosomal protein L35Ae family protein): part of, HDA PMID:17934214; IBA
- AT4G29410 (Ribosomal L28e protein family): part of, HDA PMID:17934214; IBA
- AT1G74270 (Ribosomal protein L35Ae family protein): part of, HDA PMID:17934214; IBA
- AT1G74060 (Ribosomal protein L6 family protein): part of, HDA PMID:17934214; IBA
- AT4G10450 (Ribosomal protein L6 family): part of, HDA PMID:17934214; IBA
- AT4G27090 (Ribosomal protein L14): part of, HDA PMID:17934214; IBA
- AT2G37190 (Ribosomal protein L11 family protein): part of, HDA PMID:17934214; IBA
- AT3G16780 (Ribosomal protein L19e family protein): part of, HDA PMID:17934214; IEA; IBA
- AT2G36170 (60S ribosomal protein L40-1): part of, HDA PMID:17934214
- AT3G58700 (Ribosomal L5P family protein): part of, HDA PMID:17934214; TAS PMID:7655508
- AT4G16720 (Ribosomal protein L23/L15e family protein): part of, HDA PMID:17934214; IBA
- AT3G51190 (Ribosomal protein L2 family): part of, HDA PMID:17934214; IBA
- AT3G48960 (Ribosomal protein L13e family protein): part of, HDA PMID:17934214; IBA
- AT3G53430 (Ribosomal protein L11 family protein): part of, HDA PMID:17934214; IBA
- RPL34 (ribosomal protein L34): part of, HDA PMID:17934214; IBA
- RP1: part of, HDA PMID:17934214; TAS PMID:2227432; IBA
- AT3G24830 (Ribosomal protein L13 family protein): part of, HDA PMID:17934214; IBA
- AT5G27850 (Ribosomal protein L18e/L15 superfamily protein): part of, HDA PMID:17934214; IBA
- AT3G11120 (Ribosomal protein L41 family): part of, HDA PMID:17934214
- AT4G26230 (Ribosomal protein L31e family protein): part of, HDA PMID:17934214; IBA
- PGY1 (Ribosomal protein L1p/L10e family): part of, HDA PMID:17934214; IBA
- AT2G37600 (Ribosomal protein L36e family protein): part of, HDA PMID:17934214; IBA
- RPL16A: part of, HDA PMID:17934214; TAS PMID:7655508; IBA
- AT4G15000 (Ribosomal L27e protein family): part of, HDA PMID:17934214; IBA
- AT3G56020 (Ribosomal protein L41 family): part of, HDA PMID:17934214
- AT5G27770 (Ribosomal L22e protein family): part of, HDA PMID:17934214
- AT3G62870 (Ribosomal protein L7Ae/L30e/S12e/Gadd45 family protein): part of, HDA PMID:17934214; IBA
- AT4G17390 (Ribosomal protein L23/L15e family protein): part of, HDA PMID:17934214; IBA
- AT4G31985 (Ribosomal protein L39 family protein): part of, HDA PMID:17934214; IBA
- AT3G59540 (Ribosomal L38e protein family): part of, HDA PMID:17934214; IBA
- AT3G13580 (Ribosomal protein L30/L7 family protein): part of, HDA PMID:17934214; IBA
- AT5G60670 (Ribosomal protein L11 family protein): part of, HDA PMID:17934214; IBA
- AT4G02230 (Ribosomal protein L19e family protein): part of, HDA PMID:17934214; IEA; IBA
- RPL18 (ribosomal protein L18): part of, HDA PMID:17934214; IBA
- STV1 (Ribosomal protein L24e family protein): part of, HDA PMID:17934214; IBA
- AT1G74050 (Ribosomal protein L6 family protein): part of, HDA PMID:17934214; IBA
- AT4G18100 (Ribosomal protein L32e): part of, HDA PMID:17934214; IBA
- AT3G09500 (Ribosomal L29 family protein): part of, HDA PMID:17934214; IEA; IBA
- AT2G01250 (Ribosomal protein L30/L7 family protein): part of, HDA PMID:17934214; IBA
- AT3G05560 (Ribosomal L22e protein family): part of, HDA PMID:17934214
- AT5G02870 (Ribosomal protein L4/L1 family): part of, HDA PMID:17934214; IBA
- AT1G57860 (Translation protein SH3-like family protein): part of, HDA PMID:17934214; IBA
- AT2G34480 (Ribosomal protein L18ae/LX family protein): part of, HDA PMID:17934214; IBA
- AT3G16080 (Zinc-binding ribosomal protein family protein): part of, HDA PMID:17934214; IBA
- AT3G10950 (Zinc-binding ribosomal protein family protein): part of, HDA PMID:17934214
- AT5G02450 (Ribosomal protein L36e family protein): part of, HDA PMID:17934214; IBA
- RPL5B (ribosomal protein L5 B): part of, HDA PMID:17934214; IBA
- ATL5: part of, HDA PMID:17934214; IBA
- AT1G07070 (Ribosomal protein L35Ae family protein): part of, HDA PMID:17934214; IBA
- AT2G19740 (Ribosomal protein L31e family protein): part of, HDA PMID:17934214; IBA
- AT3G06680 (Ribosomal L29e protein family): part of, HDA PMID:17934214; IBA
- AT3G08520 (Ribosomal protein L41 family): part of, HDA PMID:17934214
- RPL3B (R-protein L3 B): part of, HDA PMID:17934214; TAS PMID:2227432; IBA
- AT1G27400 (Ribosomal protein L22p/L17e family protein): part of, HDA PMID:17934214; IBA
- AT2G32220 (Ribosomal L27e protein family): part of, HDA PMID:17934214; IBA
- AT2G44120 (Ribosomal protein L30/L7 family protein): part of, HDA PMID:17934214; IBA
- AT3G28900 (Ribosomal protein L34e superfamily protein): part of, HDA PMID:17934214; IBA

Genes annotated directly: part of, IBA (17):
- AT1G01100 (60S acidic ribosomal protein family)
- AT1G26880 (Ribosomal protein L34e superfamily protein)
- AT1G52300 (Zinc-binding ribosomal protein family protein)
- AT2G40010 (Ribosomal protein L10 family protein)
- AT3G09200 (Ribosomal protein L10 family protein)
- AT3G11250 (Ribosomal protein L10 family protein)
- AT4G00810 (60S acidic ribosomal protein family)
- AT5G24510 (60S acidic ribosomal protein family)
- AT5G27330 (Prefoldin chaperone subunit family protein)
- AT5G47700 (60S acidic ribosomal protein family)
- AT5G51610 (Ribosomal protein L11 family protein)
- emb1473 (Ribosomal protein L13 family protein)
- PRPL11 (plastid ribosomal protein l11)
- RPL10B (Ribosomal protein L16p/L10e family protein)
- rpl14 (ribosomal protein L14)
- RPL15 (ribosomal protein L15)
- rpl23 (ribosomal protein L23)

Genes annotated directly: part of, IEA (5):
- AT3G44590 (60S acidic ribosomal protein family)
- AT2G27710 (60S acidic ribosomal protein family)
- AT2G27720 (60S acidic ribosomal protein family)
- AT5G40040 (60S acidic ribosomal protein family)
- AT3G28500 (60S acidic ribosomal protein family)

GO term: cytosolic large ribosomal subunit
The large subunit of a ribosome located in the cytosol.
Identifier: GO:0022625
Parent terms: is a large ribosomal subunit; part of cytosolic ribosome
